Organism: Homo sapiens
Source: Harmonizome dataset CTD Gene-Chemical Interactions
Set type: chemical
Association: gene-chemical associations by manual literature curation
Measurement: association by literature curation

Genes (25):
ABCB11, ABCC1, ABCC2, ABCC6, ADIPOQ, AKR1C1, AKR1C2, AKR1C3, AKR1C4, CAT, CPT1A, CRP, CYP2C19, CYP2C9, EYA2, EYA3, IL1A, IL1B, IL6, IYD, LPL, SLC22A12, SLC22A6, SLC2A9, TNF

Gene set: Benzbromarone
Link: http://ctdbase.org/detail.go?type=chem&acc=D001553
